# lens fiber cell differentiation

Organism: Homo sapiens
Source: Gene Ontology annotations
Aspect: biological process
Evidence codes: IBA biological aspect of ancestor; IEA electronic annotation; IMP mutant phenotype; ISS sequence or structural similarity

The process in which a relatively unspecialized cell acquires specialized features of a lens fiber cell, any of the elongated, tightly packed cells that make up the bulk of the mature lens in the camera-type eye. The cytoplasm of a lens fiber cell is devoid of most intracellular organelles including the cell nucleus, and contains primarily crystallins, a group of water-soluble proteins expressed in vary large quantities.

Genes annotated directly (9):
- CRYGD (crystallin gamma D): involved in, ISS
- HSF4 (heat shock transcription factor 4): involved in, ISS
- KDM5B (lysine demethylase 5B): involved in, IEA
- MAF (MAF bZIP transcription factor): involved in, IBA
- NF2 (NF2, moesin-ezrin-radixin like (MERLIN) tumor suppressor): involved in, IEA
- PLAAT1 (phospholipase A and acyltransferase 1): involved in, ISS
- PLAAT3 (phospholipase A and acyltransferase 3): involved in, ISS; IBA; IEA
- SIX3 (SIX homeobox 3): involved in, ISS; IEA
- TDRD7 (tudor domain containing 7): involved in, IMP PMID:21436445; IBA; IEA

Further genes annotated to more specific terms (11):
WNT5B, PROX2, BFSP1, WNT7A, EFNA5, ATF4, ABI2, WNT7B, EPHA2, PROX1, TMOD1

Identifier: GO:0070306
Synonyms: lens fibre cell differentiation
Parent terms: is a epithelial cell differentiation; part of lens development in camera-type eye
Child terms with annotated genes: lens fiber cell development (11)
